Gene set: Human papillomavirus 15 early protein (gene: E2)
Species: Homo sapiens
Database: Enrichr library Virus-Host PPI P-HIPSTer 2020
Set type: human proteins that interact, or are predicted to interact, with a virus or viral protein
Resource: http://phipster.org/

Genes (77):
ACIN1, APP, ARHGEF4, ATM, B2M, BAG3, CD8A, CDK2, CELF1, CSNK2A1, CTNNB1, DAZAP1, DIAPH1, DIDO1, DYNLL1, EEF1D, EEF1G, ELAVL1, ENAH, EP300, ESR1, EVL, EZR, FASLG, FMNL1,
FN1, GABARAP, GRB2, GSK3B, HNRNPA0, HNRNPA2B1, HNRNPA3, HNRNPR, ITGA4, LILRB1, MATR3, MSN, NPM1, NUCLEOLIN, PABPC4, PFAS, RB1, RBL1, RBL2, RBM10, RBM15, RBM4, RBM8A, RCAN1, RPL23,
RPS20, SART3, SFN, SFPQ, SPEN, SRC, SRPK2, SRSF3, STAT1, STAT3, SUMO2, SYVN1, TIAL1, TRIB3, TRIM28, TTN, U2AF2, UBD, VARS1, VCAM1, VCP, YWHAB, YWHAE, YWHAG, YWHAH,
YWHAQ, YWHAZ
